GO term: L-alanine catabolic process
Species: Danio rerio
Database: Gene Ontology annotations
Description: The chemical reactions and pathways resulting in the breakdown of L-alanine.
Identifier: GO:0042853
Synonyms: L-alanine breakdown; L-alanine catabolism; L-alanine degradation
Parent terms: is a amino acid catabolic process; is a proteinogenic amino acid catabolic process
Aspect: biological process
Evidence codes: IEA electronic annotation

Genes annotated directly (3):
- gpt (glutamic--pyruvic transaminase): involved in, IEA
- gpt2 (glutamic--pyruvic transaminase 2): involved in, IEA
- si:ch211-217a12.1 (si:ch211-217a12.1): involved in, IEA
